# PPARD (part 1 of 2)

Organism: Homo sapiens
Source: Harmonizome dataset ChEA Transcription Factor Targets
Set type: transcription factor
Association: target gene-transcription factor associations from low-throughput or high-throughput transcription factor functional studies
Measurement: association by data aggregation

peroxisome proliferator-activated receptor delta. This gene encodes a member of the peroxisome proliferator-activated receptor (PPAR) family. PPARs are nuclear hormone receptors that bind peroxisome proliferators and control the size and number of peroxisomes produced by cells. PPARs mediate a variety of biological processes, and may be involved in the development of several chronic diseases, including diabetes, obesity, atherosclerosis, and cancer. This protein is a potent inhibitor of ligand-induced transcription activity of PPAR alpha and PPAR gamma. It may function as an integrator of transcription repression and nuclear receptor signaling. The expression of this gene is found to be elevated in colorectal cancer cells. The elevated expression can be repressed by adenomatosis polyposis coli (APC), a tumor suppressor protein related to APC/beta-catenin signaling pathway. Knockout studies in mice suggested the role of this protein in myelination of the corpus callosum, lipid metabolism, and epidermal cell proliferation. Alternate splicing results in multiple transcript variants. [provided by RefSeq, Jan 2010] (NCBI Entrez Gene Database, 5467)

Genes (3763):
GIT2, MAP1LC3B, CSMD1, LPCAT1, CCDC148, PAX3, SALL4, ADA, LAS1L, XIRP2, ACY1, ACADS, PCDH20, AGTPBP1, TP53INP1, NCEH1, RAD17, TMEM212, LOC339568, PGAM1P5, TNFRSF18, RAPGEF2, TANK, ZIC3, LRRC10,
OLFML3, ADAM2, PIK3R4, LINC00161, MRPL34, TEK, PMAIP1, ARHGAP29, PAX6, WNT6, CREBBP, MIR599, THRB, DLEC1, PIM3, SH3GL3, SEC24A, BTBD9, CMAS, PHF5A, BRD3OS, GCNT1, ZNF503-AS2, B2M, SH3GL2,
SCYL1, LRRC40, UTRN, CENPB, H2BC17, PLD1, BPI, ASB13, ABHD8, RAB3IL1, IFNA14, DGKD, RIPOR3, RFX8, USP47, RXRA, E2F8, PRUNE2, PPIF, ZBBX, SLC9A1, UBXN7, PARP12, SLC45A3, CAB39L,
SCN7A, CROCC, MIR609, ZNF703, LAX1, ZNF717, HMBOX1, TMEM98, PHGDH, CRABP2, LINC00336, PLA2R1, MIR198, CD248, DOCK4, LOC100126784, LINC00158, ENTREP3, GSAP, SNORD112, ARMH1, TSPAN14, NOCT, PRR15, DAPK1,
DAO, UNC5B, PKNOX1, HSP90AB1, ZNF33B, GNA15, CSPG4, RANBP3L, BANP, MCF2L2, IGSF11, KATNAL2, SOCS3, SLC14A2, CPT1A, PRMT2IP, LOXL2, MYC, MIR1246, LMNA, KLF10, E4F1, NMBR, SLC43A3, TPST1,
SETD7, PKIA, THBS2, SLC38A4, ID3, HPGD, YWHAH-AS1, ZMAT3, ANKRD10, PDLIM4, TSPAN9, PSCA, ABRAXAS2, GTF2E2, EXO1, CAB39, APH1B, MRPL13, CWH43, WWP2, GALT, MAGI1, MESP1, NDUFA8, GLUL,
H4C2, C2orf42, IER5, GC, NPY2R, LRRC36, SLC44A3, IL13, RPS2P55, ADGRB3, FST, SERPINE1, TTC7A, GPAT4, ZNF337, MYOM1, CCDC107, ZG16, MSI2, AP3B1, PKN2, HERPUD2, WDR7, LIN28A, CDH2,
SSB, LOC340017, ZSWIM2, KCNJ6, FAM234A, MMD, OXCT1, VSNL1, EFR3B, ST6GALNAC6, OR1L1, FIGLA, SH3BP5, CCKAR, SLC25A51P1, RECK, LYZL1, CDC42BPA, NDUFV2, PABPC1P2, VAMP2, STT3B, RPL11, BCR, TACC2,
MMP23B, NUDT12, PTTG1P1, NPHP4, CACNB4, CFTR, RLF, FHOD3, SREK1, ADCYAP1, CEP350, TBC1D8, PDE9A, WSB1, TENT5B, CHCHD5, TEKT5, NSUN6, TCF7L2, MCU, YBX1P5, DYSF, BCAS1, MIR708, PIPSL,
KLHL36, PACSIN2, NDE1, MLLT3, TRIB1, INIP, DDO, GPC6, UAP1L1, NFAT5, IPO11, TAMM41, FOXE1, CCL24, ZBTB37, PRKAR1A, SPATA6, CDKN2C, SLC25A47, KRT82, VSIG10, GABPA, HNRNPM, DHX30, AKAP10,
ARHGAP1, PDE10A, CCN1, GFRA4, HSP90AB2P, RNF24, ELAC1, NFKBIE, C20orf96, SELENOT, ARHGAP22, NFIC, YES1, TPCN1, RBM43, CLGN, SLC19A4P, UTP25, KAT14, MIR22, PARD3B, CARD8, RBMS1, ITPRIPL1, SHC1,
SERPINH1, TMEM14A, TRAPPC5, RWDD3, MBTD1, GRB10, PTAR1, MIR593, BBLN, SSR3, ISM1, ST7-AS2, ADGRB2, ATP6V1F, LRRTM1, QKI, PCBP3, ZCCHC14, CREB3L3, SEL1L2, ABCD3, FLVCR2, RWDD4, PCNT, TMEM213,
KLC1, MIR622, SLC67A2, ADAMTS2, SH2B2, BIRC3, RPSAP52, NUDCD1, NEB, KLHL42, RNU7-42P, GDPD5, RPS10P7, KCNAB2, SLC38A1, DGKB, ABHD14B, CACNA1B, CBLB, SLC10A3, POSTN, MRPS2, CDC14C, FASTKD3, SNHG11,
MIAT, HYKK, ARHGAP27P1, RPL34P21, SIMC1, LIMD1, CSF3R, MAP3K7, KCNJ16, PPARD, DMBT1, RBBP6, MIR1249, TCF25, PLK4, DNAH14, GPR180, PRDX4, IRX2-DT, LYRM2, EYS, ZCCHC3, DAG1, CTNNBL1, CPXM2,
DPY19L3, RGS2, RTL6, UPK1B, PLXDC1, KCNMB2, ZCCHC24, PNPLA8, PRKCI, ZNF140, PTMA, PRMT2, ARHGAP20, UBASH3B, RBSN, NADSYN1, CLEC3B, CRH, TNFRSF1A, SH2B3, CCNL1, MIR1231, MRPL35, RHPN1-AS1, IMP3,
ZMYND8, COMMD1, BICRA, SQSTM1, MPP7, BMP5, DIRAS2, CLCN6, BNIP1, DDA1, CD33, CCDC28A, NACA2, CTNNA1, GABARAPL2, TAL1, PLLP, AK5, ORM1, EBF3, ETV1, LRRC70, GCNT1P3, DHCR7, FAM13A,
GPR63, ACSM3, MGC45800, RPL5, MRPS24, LRRC61, PRKCA, CMKLR1, KCTD20, EIF3A, PIP4K2A, YWHAG, TBX15, ADO, PNPLA1, RAB19, COPG2, TPD52L2, DRD1, PHF2, RABGGTA, NRP1, PACS2, ZNF331, RHOB,
USP15, PSMG3, SERPIND1, SCAND1, GAL3ST1, RALGDS, PIGCP1, FHIP2A, KCNH8, P4HA2, PDE8A, H4C6, MRPL46, IRF4, TOR2A, MIR548F4, ZNF444, DNAH2, PPP1R21, VEZT, MYB, TSPAN31, ATP5MC2P4, VSIR, BANF2,
PPCDC, QSER1, RAPGEF5, DLG4, MRC2, GAPVD1, SPIDR, CROCCP2, NR3C1, IRAK1BP1, NECAP1, SEC61A1, DYNC1I1, LZTS1, OR2AT4, WFDC6, ACVR1, TSPAN8, ABCB5, PDIA4, HS1BP3, CRPPA, H4C4, AFAP1L2, MAP3K4,
PPP6C, SNX11, TIMP4, ALKBH5, MIR99B, CISD3, NEU3, KRT18P3, PDCD6IP, ETFB, MCRIP2, RPS6KL1, IGF2BP3, ZP4, LOC441666, GALNTL5, VGLL4, NXT1, ZNF629, CAMK2D, SLC45A4, NELL1, ZNF354C, LINC00173, NR5A2,
FIG4, LRFN5, SPECC1, RHCG, BAD, IL24, BCAT2, SFRP2, RAB11A, ZNF295-AS1, C5orf46, TBC1D28, MPHOSPH9, GRAMD2B, MRPL52, SMC4, FBXO31, NPAS2, C6orf62, PMCHL1, MIR1252, MRPL22, DDI1, HHIPL2, LRRC8A,
TYRO3, NECTIN3, MIR326, ABCB8, TAF13, AHCYL1, SCAMP1, TNFSF15, ALG3, TSPO, C14orf93, GCLC, NANP, FAM241A, SP9, ANP32CP, PTPRN2, TIAM2, SPRY3, DTNBP1, MEF2C, PHLDA1, FOXK1, UBE2Q2, AZIN2,
ATP6V1H, TNFRSF21, VPS13D, KSR2, COX7C, SLC7A14, POFUT1, GUCY1A1, DNPH1, TRIP13, DYNLL1P1, GPM6A, ROBO4, H4C8, SLC44A1, DNASE1L3, CHEK1, ATG7, CCNYL1, TCEA2, PHKB, CRIP2, MMADHC, MDFI, MSLNL,
STEAP3, ZNF639, LINC00051, FMNL2, SCAF1, SOCS7, PLXDC2, NMNAT1, PLOD1, PDLIM1, RAD51C, TRAF3IP2, EDIL3, ZEB1-AS1, AGAP1, CD99L2, ZCCHC8, COL4A2, CLCN3, DNAJC10, BBS9, CEP41, MIR1915HG, RYK, NPPB,
CYTL1, NACA4P, RNASEH2C, TMEM72, RGS17, SH3PXD2B, GLI2, RNF2, BBS5, ASAP1, LOC284788, ELOVL3, DDIT4, FAM120A2P, TIMCC, IL31, ZBTB6, NUDT16L1, GPC1, AMMECR1, OTOS, CSKMT, SCARNA27, MGAT4B, NUDT15,
MKRN6P, CCNC, CXCR4, DDX42, MRFAP1, ANP32A, STXBP1, PRNP, TADA2A, CELF6, ATP5MC3, ZSWIM8, CLMP, BDKRB1, JUP, HNF4G, LY6K, COL20A1, H2AZP1, SLC52A3, PRMT7, H1-6, CDKN1A, FAM171A1, CDH9,
FAM216A, WNT11, WDR41, BASP1-AS1, CARTPT, SLC35F6, TNS1, MMACHC, EYA4, EEFSEC, TFAP2D, LSM10, MYOM2, MRPS11, MIR1178, ADIRF, KDM1A, LOC93622, MCTS2, CIAO1, ROCK1, RFPL4B, NACA, EFNA5, SNORA70C,
RPLP0P2, FOXG1, AGO2, POLK, PCDHGC5, FKBP15, DIS3L, OXTR, RPL22L1, CEACAM1, CYP2R1, LDHAL6B, COL9A3, HCAR2, ZNF706, GNPDA2, TSEN15, SLC39A1, PRDM5, ZNF79, NEDD9, OPRD1, GPR153, MATN2, LXN,
CASK, LEO1, UNC13C, MPV17L, NFKBIZ, TLN2, DBI, RCC2, NRROS, CDC27, COQ10A, LRRC56, TET3, LOC284837, TPI1P2, PRKCQ, RUSC2, METAP2, PUF60, CREB1, NEFM, RASEF, TXNIP, CSDC2, HES3,
BPTF, TMX3, TGIF1, PIAS3, KIFC3, AKAP12, KLF3, TMEM186, CSNK1G2, TMTC3, NR1H2, CDCP1, TMEM134, FTL, CD247, MSC, VMP1, LSP1, SPTBN2, TNFAIP2, CAPZB, TBCC, MEIS1, TAF5, CUEDC1,
SLC35B4, SLC30A3, NEUROD1, LTBR, OR6C3, ENG, RNF4, CXXC4, MOB3C, RDH14, GNL3, CACNA1G, GLP2R, AIF1L, MN1, OLMALINC, POLA1, NYAP1, TMEM230, NGF, PPIG, CRIPAK, YBX2, MIR153-1, B4GALT6,
ACAA2, ADM, NKAIN1, FBLN1, NOL12, XRCC3, DNAH11, LGALS1, FBF1, TRIM37, ZNF407, SCAPER, PDCD6, USP30, PGPEP1L, DNMBP-AS1, IFIT2, CAP2, PCNA, ADRA2A, ASCL1, NADK2, ABCA1, RNLS, PPP4R4,
DPM1, RPS24, GRIP2, CDHR3, HYAL3, PEX11A, C21orf58, DHX35, MADCAM1, SLC13A3, NKX2-2, KCNK1, TRH, BHLHA9, PRCC, GNAL, ZBTB34, PTCH1, FABP5, VN1R5, RIOK2, C10orf90, VAT1L, RNU4ATAC, KDM1B,
ZNHIT1, INTS1, RIN2, POLE4, LOC407835, DPH5, RGS19, BPHL, EPHA3, TDRG1, ASF1A, MAP2, GDNF, PARP6, TMEM86B, CCL2, TFEC, GNG10, XYLT1, PLEKHG5, ALDH1A3, PLEKHA2, BASP1, FAM9B, LRIG3,
CDK9, AGER, SLC25A18, MPO, TGM6, CYB5D2, PIRT, SNX30, DYRK3, ANO6, RALGAPA2, TUBD1, LHFPL7, ISL2, DMRTA1, WDR76, ICAM1, KDM4C, MIR339, OPRL1, MTNAP1, NCDN, PALB2, HIVEP3, EIF3K,
TSC22D2, ROR2, FBLN5, ASB3, AP3S2, ATP5F1CP1, MTND5P12, NUP153, HES1, SRPK1, RSRC2, RHEB, RPAIN, DHRS3, NDST1, LOC100130331, DNAH9, C17orf78, ARL6, TKTL1, CCDC85C, DPYSL2, CD276, RPLP0, RSPO1,
GATAD1, CAMTA1, ETFDH, KIAA2013, ABL1, KIF1B, PPP1R3A, BMF, SH2D3C, SEC24C, CCDC54, THBS4, TGFB3, PLPP7, WDR5, KIF3C, TMEM135, ERGIC1, PIP5K1P1, ZHX2, PRECSIT, NOPCHAP1, THY1, TRIM47, IGFBP4,
MISP, PHAF1, CLPTM1L, PNPLA7, ZFP36L1, BOLA3, DENND3, LOC284632, CENPW, HACE1, CIMIP1, SEC24B, ACER2, WDR81, CYP26B1, LNP1, ZNF254, FGFR2, NXNL2, NUBP1, SFMBT2, KCNC4, ANKRD9, AUTS2, ABCD2,
BRINP1, NOL4L, CCDC18, OAT, MXRA7, CHCHD6, HERC1, RUNX1, UNC13B, NPY, ORAI1, MYLK, GNAI2, ADGRF1, NEK2, FRG1, AMOTL1, LAT, ERBB2, MIR556, HPVC1, BLTP1, RNA5SP69, RGS21, H2BC15,
ADAM7, TVP23A, ELOVL4, GPATCH11P1, MBD5, RIPK1, C10orf88, SCD5, IL12A, L1TD1, NOAZFP, IFT22, SERPINE3, ANXA1, CSMD3, CASP2, RNF10, PLTP, MYL10, TBC1D5, PRR5, SORL1, NFYA, FTH1, RAB35,
NUP37, SHISA4, LOC100133050, ENO3, MLANA, BNIP5, TNPO3, SCARNA8, WDFY4, GPR78, GNA13, BCAS4, ARIH2, VPS35L, KLF11, INPP5A, FOXP2, TPRG1, SMAD3, AOAH, SMTN, YWHAZ, MIR101-1, ETFA, SMURF1,
GPR171, MEIS2, ANO3, PPM1B, SSBP3, NCOA3, MIR1276, VCL, ABHD5, ZMAT4, N4BP2, ADORA2B, NDUFC2, EEF2, C15orf40, MTCO1P3, ZSCAN2, COQ4, LDLRAD3, FAM229B, TAOK3, ASS1P2, MIR1297, SPOCK3, FAM3A,
CNTLN, VIT, TMEM250, IQUB, HMGCR, NCMAP, ORAI2, AMBP, ZEB2, CHMP7, VWC2L, ZFHX4, CXCL17, PRRG1, TCEAL9, SALL1, POFUT2, TANC1, UFL1, GMCL1, KCNJ2, C1QTNF7, GALC, PI4KB, GALNT6,
PIKFYVE, SCNM1, C9orf163, RRN3, RAB3B, MTNR1B, KCNE1, MAL2, SLC22A5, HABP4, M1AP, SUMO1P1, LHFPL2, NAALADL2, TMEM44, PIK3CG, ZSCAN20, UBC, LOC153684, SGK1, CEP250, STXBP2, ZNF707, PLN, CERS6,
CHMP4B, IFFO2, YIPF6, UXT, SPOCD1, COLEC11, MINPP1, MRPL15, DUS4L, SI, MYLK2, ZC3H12C, ABCB4, PGRMC2, SRC, EIF2S2, MIR1973, ABCB11, QPCT, TUSC1, ARL4C, NR2F1, C2orf81, ANGPTL4, INVS,
NR1H3, AZIN1, MIR383, LIPG, HLX, ABCA12, GSDMD, CXorf38, MYL4, PRR14L, EBF2, LAMB4, SNRNP25, LRRTM3, ANKRD2, SLC19A1, PGBD3, ACKR3, GLO1, TGFA-IT1, GPR107, ARAP2, SOX11, RHOBTB1, STAG3,
RNASEH1, SYT2, PTH2R, ATP4A, TRIP10, ANKRD29, DBT, COQ2, GNB1L, CPA2, ACSBG1, AGPAT4, ADIPOQ, LOC100271832, SLC16A11, PPFIA2, CD109, CNOT11, STIM2, RARA, DRAM2, KBTBD12, RASA3, MED27, HNF1B,
ELAC2, GLRX3, TBXAS1, CCN2, NRDE2, SNORA12, PRKCB, STRADB, PIRAT1, PCDH9, FARSB, CLIC4, WDFY2, MIR2054, IQCH, NIBAN2, SRRT, GJD3, CSTF2T, AKAP9, EIF2AK2, KMT5B, SPTLC1, ZNF609, SUCLG2,
CCDC178, ASB6, H3C2, TTTY23, SLC35G2, MYO6, TMEM270, H2AC6, MCTP2, AHNAK, CELF5, SVIL, NFATC3, ENOX1, ACP3, CD52, THADA, BMPR2, HPS6, INSC, RAD52, MARK1, TRAK1, ZNF683, MALT1,
SEC22A, TBC1D24, UQCRHL, LRGUK, LOC652276, NEXN, ITGB6, C4orf33, SLITRK5, YTHDF1, SOCS6, SOX8, FAT4, FAM110A, ATP23, SLC35D2, RFC5, CBX5, TOMM22, REEP3, SNRPBP1, SUSD2, ANXA13, KCNU1, COL24A1,
THSD7A, EIF2B3, NRARP, ERAL1, DDX10, CARMIL1, SLC7A6OS, HPR, ZHX1, PLPP3, STK11, FSTL5, KANK1, ARPP21, GEMIN8P4, NEURL1, SLC4A4, PLEKHA7, CAPZA1, RALBP1, GLIPR2, PGC, PEX19, LARGE1, PKIB,
EXT1, LOC389705, BAHD1, KLHDC9, RPL23AP32, CSRP1, DLG5, MRAS, MFSD1, CNTNAP5, SEMA6A, S100A2, AHNAK2, HMGB4, CHD9, TSNAXIP1, PMVK, SMARCD3, MIR7-2, SDHAP1, CCDC85B, ATF7IP2, SNAI3, MTND4P7, C12orf75,
SLC29A3, RRAGA, NAGS, CLU, GJB7, RAC1, RPS20, SAXO6, ENTR1, DNAH12, OR7E156P, MAPK1, DTWD1, MED22, MFSD11, RIBC2, TUBB3, ELFN1, TLR10, TFB2M, ACSL5, CAPRIN2, DDHD1, IFT122, ADAMTSL5,
ZNF436-AS1, CASP7, ZCRB1, CSPG5, ABR, KDF1, NSUN7, TUBB6, HDGFL1, DIPK2A, SAMD5, ACAP1, PLXNA1, AIFM3, SLIT1, MEOX1, ZMAT2, HS6ST3, NUDT5, DLAT, RUNX1-IT1, LINC00113, PRKN, NACC2, MIR100,
MYO7B, GNB5, CYP2B6, ST6GAL2, R3HCC1L, RSPO3, PLEKHB1, AAR2, VCP, MAGEF1, DNAJB4, PDE5A, CPNE5, AKIRIN2, TP53, SH3RF1, PALM2AKAP2, TNFRSF19, NBAS, CAPZA3, TRIM8, OXSR1, DCN, PPARG, ARID1B,
ALKBH8, TTI2, LMTK3, AURKAP1, DCAF12L1, HS3ST2, SRSF6, FKBP8, POU5F1B, ZBTB10, PSEN1, PAOX, DNMT3B, SASH1, TMEM53, CA12, VWC2, SNRPD3, MIR563, SIGLEC5, SNORD104, RBMS2, NEK6, PIN1P1, TNFRSF6B,
SCNN1A, PRDM2, RAPSN, FAAH, SNX5, MIR1301, MSL1, CDH18, RMRP, PDE4B, OSBP, MCM6, THEM5, TMEM123, CARINH, SCARB1, SS18L2, LINC02870, PRORP, RHBDL3, SFXN1, CSRP2, HCCAT5, ALDOA, RPL34P3,
PRKACG, EFCAB11, ARHGEF28, GAA, SDAD1, EPHA6, DBX2, SNORA55, LRRN1, MSH3, MCTS1, EIF3B, POU2F2, FZD2, UBR4, CRYBB1, LYPD6B, LANCL2, GSG1L, PTBP2, PXDC1, MB, PROCR, HECW1, CPA1,
IRS2, INSM2, EPB41L1, PLIN2, GALR2, ARHGDIB, SERPINF1, ABHD6, POU2F3, DIAPH1, ADGRL2, TCP1, DUSP14, GEMIN6, PRKCE, MAGI2, CD7, MAP1B, TTN, ZEB1, EMC8, ATP5MGL, XPNPEP1, CCDC14, HYCC1,
SMCO1, EIF3F, KLHL8, TIMM22, ISL1, SETD1B, TSG1, NAIF1, HSD17B7, ROBO2, HES5, GFRA1, WASHC2C, DUSP10, ADGRG1, CHST1, ACTG1, GOLGA7, MUC13, DNASE1L2, ABCC6, PGAM1, S1PR1, CREB3L1, KCNJ11,
ENPP1, TRA2B, COL6A2, MIR550A2, SPSB1, MIR21, CBR3, RAB42, TGFBI, KCNS3, STEAP2, EIF5A2, NEK11, TMEM71, PPP1R16B, NTAQ1, INHBA, CDKN3, RPS3A, MIR184, LOC100129034, ZNF862, TAS2R38, FBXO47, HSPA12B,
SARDH, GAB1, ZNF750, TTC14, LINC02875, ZRANB3, AUH, CLBA1, NOL9, H4C5, AQP7P1, ERCC4, BLVRA, POLR1B, GPR155, EVA1C, MYO9B, IGLON5, CZIB, H1-2, CCP110, MMP11, ANKS1A, PGLYRP4, IL37,
NOS1, ABHD4, TSEN2, CEP162, PIM1, RPS6KA3, MIR133A2, ADAMTS4, SSBP1, OSBPL6, METTL15, PTP4A2, DUSP5, PTPRG, DAGLB, SNRNP27, ZNF789, RNFT1, ASCC3, SPEF1, PDE2A, AP2S1, SNX29, MAP2K5, CLASP1,
MRPS6, SRD5A3, INKA2, RPN1, PGS1, MARK2, BMERB1, ATXN7L2, THSD7B, POU3F3, ITPA, MIDEAS, AMY1C, FOXN1, GADD45B, RHEBL1, LTBP3, PENK, TEF, INPP4B, MIR876, SIAH2, FOXO3, PDK4, FLT3LG,
RPRM, MIR452, TRIM7, MYORG, YPEL3, H2AC1, ZC3HAV1L, MIR1208, SV2B, CCDC34, LOC1720, CEP76, MARCHF1, AQP3, CCND1, PHF20, ERRFI1, FOXK2, HCCS, QRSL1, IMMT, SLC7A10, HYCC2, CTBP2, MEOX2,
S100A9, MIR1288, GLIS2, NUP50, MIR29B1, DCAF5, ZNF527, SYT1, LRRCC1, MIR548I4, LIMD2, RANBP1, PAFAH1B1, COA8, DCLK2, RTL3, GGCX, YWHAQ, PCNP, ELOVL7, ELL, ATF7IP, PPIAP3, EMC7, SLC25A20,
DMAC1, KLF6, PYDC2, EVX1, MOB3B, SRSF3, ACSM6, GPR176, CIAO3, ZBTB42, EXOC6, ZNF655, CAV2, MIR600HG, OAZ1, POP7, SUN1, MYOM3, ACOXL, COIL, HSPBAP1, IK, FGF22, ATP2B2, CES5A,
ADRA1D, EVA1B, EFNB2, GSTP1, SYT4, CWF19L2, BAIAP2L1, PCDH7, RPL23AP62, SLC18A2, AKAP7, SMAD7, PAQR5, SNTN, FAAP100, ELP2, MIR548K, TEAD4, ID1, KCNT1, NHS, ARL4A, BMP6, APLF, HPYR1,
SMCR5, INSYN2A, SPC25, LETMD1, PRIMA1, TOP1, RBKS, CELA3B, E2F7, TOR1B, MIRLET7B, HNMT, MPI, C10orf105, BTG2, CCL21, BCL7B, E2F6, SEC31A, GDF15, GLI4, GGA3, LINC02913, TP53BP2, BPNT1,
RTKN2, TMEM40, PRSS36, CAPN10, SPESP1, ANO5, PLD2, KLF9, DOCK11, B3GNT7, NTMT1, TALDO1, ADAMTS20, KRT8P14, HARS1, ZBTB43, CEP120, HECTD1, BSN-DT, KCNE4, CD44, CDKN2B, MIR221, MED30, NAV1,
B4GALT5, FUT9, STX3, YJEFN3, TAFAZZIN, CLEC16A, PRKACB, FNDC3B, HOXC11, SYCP2L, SLC9B2, SCARNA1, GRIK1-AS1, C4orf46, WDR36, C19orf53, ROBO1, CLXN, MAML2, ANXA11, HSD17B14, CFAP20DC, FURIN, CLVS1, RPA4,
KCNQ3, MIR2110, MIR760, DCAKD, ID2B, MYO16, DUS3L, NUFIP1, ABCC8, RBM22P4, PPDPFL, TCIM, FOXA1, RPTN, SEC23A, ATP6V1G3, LRRC15, CTDSPL, MTMR3, ST6GALNAC2, ARPIN, PKDCC, TRMT11, PPP2R5B, RIPK2,
GTPBP3, PRELID3B, RGS10, RN7SKP10, RYR3, PNRC1, WNT7B, SCP2, ADAM22, B3GLCT, CDH10, ZNF605, CCNH, SP1, CPT2, ARHGDIA, KIAA1755, ANKRD30A, TBC1D12, HTR3A, NEUROD2, SSR2, C2CD5, BARHL1, WDR53,
PLEKHA8, NAB1, CD180, TMEM181, NDFIP1, TIMM21, ABHD17B, ARSK, NUDT9, TACR3, PTPRM, GBX2, ZNF18, FRMD8, SERPINF2, TULP3, CLDND1, TMEM74, PATZ1, ZZEF1, MRM1, MIR548A3, CUL2, SNORA11B, IL6ST,
WNT10B, STAC3, MTDH, KLHL25, SHROOM3, HAUS6, ATP5PO, SACK1A, CFAP221, SERP2, CITED2, TENT4A, PDZRN4, EXOC3L4, BCCIP, RPL7P41, PEDS1, GNG12, NUDT9P1, ARSJ, KAT6B, PPP1R15B, ATP6V0D1, GCG, EPOP,
MYBL2, TFAP2C, NELFB, PRKD1, LOC153910, ENPP6, MIR603, BCAN, RPL13AP17, ITGA8, SNU13, ZNF615, NBPF3, USP14, CARD10, TMEM70, ACTR3BP2, PLS3, FAM86DP, ANTXRL, TSPAN15, STK32B, RAI2, PPDPF, VPS45

Link: http://www.ncbi.nlm.nih.gov/gene/5467
